Organism: Danio rerio
Source: Gene Ontology annotations
Aspect: biological process
Evidence codes: IBA biological aspect of ancestor

Genes annotated directly (2):
- kcnmb3 (potassium calcium-activated channel subfamily M regulatory beta subunit 3): involved in, IBA
- s100p: involved in, IBA

GO term: detection of calcium ion
The series of events in which a calcium ion stimulus is received by a cell and converted into a molecular signal.
Identifier: GO:0005513
Synonyms: Ca2+ ion detection; calcium ion detection; calcium ion sensing; detection of Ca2+ ion
Parent terms: is a detection of chemical stimulus; is a response to calcium ion
